forerunner cell group
Danio rerio, ZFIN single-gene phenotypes, by affected structure or process

A group of cells that migrate at the leading edge of shield during gastrulation but do not involute. At the end of gastrulation, forerunner cells migrate deep into the embryo and organize to form Kupffer's vesicle.

Identifier: ZFA:0000023
Synonyms: DFCs; dorsal forerunner cells; forerunner cells
Parent terms: is a anatomical entity; is a embryonic structure
Aspect: zebrafish anatomy

Genes whose perturbation gives this phenotype (55):
- akap12b (A-kinase anchoring protein 12b): (fragmented) s870Tg + MO2-akap12b ZDB-PUB-190807-13; (spatial pattern) WT + MO2-akap12b ZDB-PUB-190807-13
- apela (apelin receptor early endogenous ligand): (decreased distribution) AB + MO1-apela ZDB-PUB-190622-4; (decreased amount) AB + MO1-apela ZDB-PUB-190622-4
- aplnra (apelin receptor a): (decreased amount) AB + MO1-aplnra ZDB-PUB-190622-4; (decreased distribution) AB + MO1-aplnra ZDB-PUB-190622-4; (spatial pattern) AB + MO1-aplnra ZDB-PUB-190622-4
- atp6ap1b (ATPase H+ transporting accessory protein 1b): (plasma membrane decreased amount) s870Tg + MO1-atp6ap1b ZDB-PUB-150809-1; (cytoplasm decreased acidity) s870Tg + MO1-atp6ap1b ZDB-PUB-150809-1; (decreased amount) s870Tg + MO1-atp6ap1b ZDB-PUB-150809-1; 3 more
- atp6v1f (ATPase H+ transporting V1 subunit F): (cell decreased amount) WT + MO1-atp6v1f ZDB-PUB-150809-1; (cell population proliferation decreased occurrence) WT + MO1-atp6v1f ZDB-PUB-150809-1
- carmil3 (capping protein regulator and myosin 1 linker 3): (decreased distribution) carmil3<sa19830/sa19830> (AB/TU) ZDB-PUB-211003-6; (spatial pattern) carmil3<sa19830/sa19830> (AB/TU) ZDB-PUB-211003-6
- cd248b (CD248 molecule, endosialin b): (absent) AB + MO1-cd248b ZDB-PUB-190828-7
- cdh1 (cadherin 1, type 1, E-cadherin (epithelial)): (actin filament structure) s870Tg + MO4-cdh1 ZDB-PUB-170909-7; (decreased amount) WT + MO4-cdh1 ZDB-PUB-170909-7
- cdon (cell adhesion associated, oncogene regulated): (spatial pattern) AB + MO1-cdon ZDB-PUB-240906-14; (spatial pattern) s870Tg + MO1-cdon (AB) ZDB-PUB-240906-14; (spatial pattern) cdon<cdz1/cdz1> (AB) ZDB-PUB-240906-14; 1 more
- cftr (CF transmembrane conductance regulator): (decreased distribution) cftr<scu102/scu102> (AB) ZDB-PUB-201020-34
- chrd (chordin): (decreased size) WT + MO1-chrd ZDB-PUB-101011-54
- cnpy1 (canopy FGF signaling regulator 1): (distributed) ha01Tg + MO1-cnpy1 ZDB-PUB-110609-42; (distributed) WT + MO1-cnpy1 ZDB-PUB-110609-42
- cxcr4a (C-X-C motif chemokine receptor 4a): (decreased amount) cxcr4a<um20/um20>; s870Tg ZDB-PUB-190821-8; (cell cycle G1/S phase transition arrested) cxcr4a<um20/um20>; rw0405bTg; s870Tg ZDB-PUB-190821-8; (cell population proliferation decreased occurrence) cxcr4a<um20/um20>; s870Tg ZDB-PUB-190821-8; 2 more
- cxcr4b (C-X-C motif chemokine receptor 4b): (spatial pattern) cxcr4b<ioz106/ioz106> ZDB-PUB-190803-9; (distributed) cxcr4b<ioz106/ioz106> ZDB-PUB-190803-9; (irregular spatial pattern) cxcr4b<ioz106/ioz106> ZDB-PUB-190803-9
- dicer1 (dicer 1, ribonuclease III): (decreased amount) dicer1<hu715/hu715> ZDB-PUB-070907-26; (decreased amount) dicer1<hu896/hu896> ZDB-PUB-070907-26
- dnmt1 (DNA methyltransferase 1): (decreased amount) WT + MO4-dnmt1 ZDB-PUB-170909-7; (decreased amount) s870Tg + MO4-dnmt1 ZDB-PUB-170909-7; (increased amount) s870Tg + MO4-dnmt1 ZDB-PUB-170909-7
- dnmt3bb.1 (DNA methyltransferase 3 beta, tandem duplicate b.1): (nucleus decreased amount) s870Tg + MO1-dnmt3bb.1 ZDB-PUB-190913-12; (distributed) s870Tg + MO1-dnmt3bb.1 ZDB-PUB-170909-7; (actin filament structure) s870Tg + MO1-dnmt3bb.1 ZDB-PUB-170909-7; 7 more
- efnb2b (ephrin B2b): (dispersed) TU + MO2-efnb2b ZDB-PUB-160612-7
- enpp2 (ectonucleotide pyrophosphatase/phosphodiesterase 2): (distributed) s870Tg + MO5-enpp2 ZDB-PUB-121102-39; (distributed) AB + MO5-enpp2 ZDB-PUB-121102-39
- eomesa (eomesodermin homolog a): (split) eomesa<fh105/fh105> (AB) ZDB-PUB-111207-4
- ephb4b (eph receptor B4b): (absent) ephb4b<tsu25/tsu25> ZDB-PUB-160612-7; (dispersed) s870Tg + MO2-ephb4b ZDB-PUB-160612-7; (dispersed) ephb4b<tsu25/tsu25> ZDB-PUB-160612-7; 4 more
- fermt2 (FERM domain containing kindlin 2): (disorganized) ha01Tg + MO1-fermt2 ZDB-PUB-140513-402; (disorganized) ha01Tg + MO2-fermt2 ZDB-PUB-140513-402
- fgf2 (fibroblast growth factor 2): (malformed) AB + MO1-fgf2 ZDB-PUB-130927-31
- fgf8a (fibroblast growth factor 8a): (distributed) WT + MO3-fgf8a ZDB-PUB-110609-42
- fibpb (FGF1 intracellular binding protein b): (disorganized) AB + MO1-fibpb ZDB-PUB-090204-7
- foxh1 (forkhead box H1): (decreased size) foxh1<m768/m768> ZDB-PUB-190801-19
- foxj1a (forkhead box J1a): (absent) AB + MO2-foxj1a ZDB-PUB-211216-8
- gdf3 (growth differentiation factor 3): (decreased amount) gdf3<zy52/zy52> (AB) ZDB-PUB-171117-6; (decreased amount) gdf3<zy51/zy51> (AB) ZDB-PUB-171117-6
- ier2a (immediate early response 2a): (disorganized) AB + MO1-ier2a ZDB-PUB-090204-7
- itgav (integrin subunit alpha V): (spatial pattern) WT + MO1-itgav ZDB-PUB-100929-2; (stratification) WT + MO3-itgav ZDB-PUB-100929-2; (stratification) WT + MO1-itgav ZDB-PUB-100929-2; 8 more
- itgb1b (integrin subunit beta 1b): (spatial pattern) WT + MO3-itgb1b ZDB-PUB-100929-2; (spatial pattern) WT + MO2-itgb1b ZDB-PUB-100929-2; (spatial pattern) ha01Tg + MO3-itgb1b ZDB-PUB-100929-2; 4 more
- lft2 (lefty2): (decreased amount) WT + MO3-lft2 ZDB-PUB-070907-26
- lpar3 (lysophosphatidic acid receptor 3): (distributed) s870Tg + MO2-lpar3 ZDB-PUB-121102-39; (distributed) AB + MO2-lpar3 ZDB-PUB-121102-39
- marchf5 (membrane-associated ring finger (C3HC4) 5): (decreased amount) WT + MO1-marchf5 ZDB-PUB-200108-24
- mbd3b (methyl-CpG binding domain protein 3b): (decreased amount) AB/TU + MO3-mbd3b ZDB-PUB-190913-12; (cell population proliferation decreased occurrence) AB/TU + MO3-mbd3b ZDB-PUB-190913-12; (apoptotic process increased occurrence) AB/TU + MO3-mbd3b ZDB-PUB-190913-12
- msw: (decreased amount) msw<dia9> ZDB-PUB-111111-13
- ndr1 (nodal-related 1): (increased amount) WT + MO5-ndr1 ZDB-PUB-070907-26
- ogt.1 (O-linked N-acetylglucosamine (GlcNAc) transferase, tandem duplicate 1): (decreased amount) WT + MO1-ogt.1 ZDB-PUB-090424-24
- pitx2 (paired-like homeodomain 2): (cell migration process quality) pitx2<ups6/ups6> ZDB-PUB-180629-6; (mislocalised) pitx2<ups6/ups6> ZDB-PUB-180629-6
- piwil2 (piwi-like RNA-mediated gene silencing 2): (decreased amount) AB + MO1-piwil2 ZDB-PUB-110609-33
- prickle1a (prickle homolog 1a): (disorganized) s870Tg + MO1-prickle1a ZDB-PUB-101004-8; (malformed) s870Tg + MO1-prickle1a ZDB-PUB-101004-8; (increased width) s870Tg + MO1-prickle1a ZDB-PUB-101004-8; 1 more
- rab25a (RAB25, member RAS oncogene family a): (disorganized) rab25a<uot10/uot10> ZDB-PUB-210324-8; (disorganized) rab25a<uot9/uot9> ZDB-PUB-210324-8
- rab25b (RAB25, member RAS oncogene family b): (disorganized) rab25b<uot11/uot11> ZDB-PUB-210324-8
- sdc2 (syndecan 2): (decreased size) s870Tg + MO5-sdc2 ZDB-PUB-130927-31; (physical object quality) AB + MO5-sdc2 ZDB-PUB-130927-31
- sox32 (SRY-box transcription factor 32): (absent) sox32<ta56/ta56> ZDB-PUB-991102-11
- tdgf1 (teratocarcinoma-derived growth factor 1): (absent) tdgf1<m134/m134> ZDB-PUB-151201-2
- tdp2b (tyrosyl-DNA phosphodiesterase 2b): (position) WT + MO1-tdp2b + MO2-tdp2b ZDB-PUB-071129-9
- tead1a (TEA domain family member 1a): (decreased amount) AB/TU + MO1-tead1a + MO2-tead1a ZDB-PUB-190913-12; (apoptotic process increased occurrence) AB/TU + MO1-tead1a + MO2-tead1a ZDB-PUB-190913-12
- tead3a (TEA domain family member 3 a): (decreased amount) AB/TU + MO1-tead3a + MO2-tead3a + MO3-tead3a ZDB-PUB-190913-12; (apoptotic process increased occurrence) AB/TU + MO1-tead3a + MO2-tead3a + MO3-tead3a ZDB-PUB-190913-12
- tspan4a (tetraspanin 4a): (distributed) tspan4a<tsu2cd/tsu2cd> ZDB-PUB-190803-9; (spatial pattern) tspan4a<tsu2cd/tsu2cd> ZDB-PUB-190803-9; (irregular spatial pattern) tspan4a<tsu2cd/tsu2cd> ZDB-PUB-190803-9
- tspan6 (tetraspanin 6): (irregular spatial pattern) tspan6<tsu10ci/tsu10ci> ZDB-PUB-190803-9; (distributed) tspan6<tsu10ci/tsu10ci> ZDB-PUB-190803-9; (spatial pattern) tspan6<tsu10ci/tsu10ci> ZDB-PUB-190803-9
- vgll4b (vestigial-like family member 4b): (decreased amount) AB/TU + MO1-vgll4b + MO2-vgll4b ZDB-PUB-190913-12; (apoptotic process increased occurrence) AB/TU + MO1-vgll4b + MO2-vgll4b ZDB-PUB-190913-12
- vgll4l (vestigial like 4 like): (decreased amount) AB/TU + MO3-vgll4l ZDB-PUB-190913-12; (absent) AB/TU + MO3-vgll4l ZDB-PUB-190913-12; (DNA-methyltransferase activity decreased occurrence) s870Tg + MO3-vgll4l ZDB-PUB-190913-12; 6 more
- wdr18 (WD repeat domain 18): (mislocalised) AB + MO1-wdr18 ZDB-PUB-110901-31
- znf703 (zinc finger protein 703): (decreased distribution) WT + MO1-znf703 ZDB-PUB-150904-15
